# dilated hepatic portal vein

Organism: Mus musculus
Source: Mouse Genome Informatics, Mammalian Phenotype annotations of single-gene genotypes

an expansion in the lumen volume of the wide short vein formed from the confluence of the superior mesenteric, inferior mesenteric and splenic veins, which then divides into the right and left branches which ramify with the liver

Genes whose perturbation gives this phenotype (1):
- Setd5 (SET domain containing 5): Setd5<tm1a(EUCOMM)Wtsi>/Setd5<+>

Identifier: MP:0013813
Synonyms: dilated hepatic portal veins; dilated HPV; dilated portal vein; dilated portal veins; hepatic portal vein dilation; HPV dilation
Parent terms: is a dilated vasculature; is a abnormal hepatic portal vein morphology
